microRNA set: Zfp111
Species: Mus musculus
Database: miEAA, miRTarBase mature

microRNAs (5):
- mmu-miR-3087-3p
- mmu-miR-3110-5p
- mmu-miR-3470b
- mmu-miR-5125
- mmu-miR-669b-5p
